Organism: Schizosaccharomyces pombe
Source: Gene Ontology annotations
Aspect: molecular function
Evidence codes: IBA biological aspect of ancestor; IEA electronic annotation; ISM sequence model

Genes annotated directly (6):
- SPOM_SPBC1773.03C (aminotransferase): enables, ISM
- SPOM_SPAC27F1.05C (aminotransferase): enables, ISM
- SPOM_SPAC56E4.03 (aromatic aminotransferase): enables, IEA; IBA
- SPOM_SPAC6B12.04C (aminotransferase class I and II): enables, IBA
- SPOM_SPBC1773.13 (aromatic aminotransferase): enables, IEA; IBA
- SPOM_SPCC569.07 (aromatic aminotransferase): enables, IEA; IBA

Genes annotated directly: enables, IEA (4):
- maa1 (aspartate aminotransferase Maa1)
- caa1 (aspartate aminotransferase)
- alt1 (alanine aminotransferase Alt1)
- arg1 (acetylornithine aminotransferase)

Further genes annotated to more specific terms (8):
- abz1 (para-aminobenzoate synthase)
- car2
- eca39 (branched chain amino acid aminotransferase Eca39)
- gfa1
- his3
- ser1 (phosphoserine aminotransferase)
- SPOM_SPAC1039.07C
- uga1

GO term: transaminase activity
Catalysis of the transfer of an amino group to an acceptor, usually a 2-oxo acid.
Identifier: GO:0008483
Synonyms: aminotransferase activity
Parent terms: is a transferase activity, transferring nitrogenous groups
Child terms with annotated genes: N2-acetyl-L-ornithine:2-oxoglutarate 5-transaminase activity (1); L-ornithine transaminase activity (1); O-phospho-L-serine:2-oxoglutarate transaminase activity (1); 4-aminobutyrate:2-oxoglutarate transaminase activity (1); aminodeoxychorismate synthase activity (1); L-2-aminoadipate:2-oxoglutarate transaminase activity (1); amino acid transaminase activity (10)
